Organism: Homo sapiens
Source: ChEA3 tissue library, circulatory
Content: genes co-expressed with the factor in samples of this tissue

Co-expressed genes (300):
AARS1P1, ABC12-47043100G14.2, ABHD17AP7, AC003958.6, AC004062.2, AC004866.1, AC005040.3, AC005042.1, AC005176.1, AC005176.3, AC005178.1, AC005626.3, AC005741.2, AC005777.3, AC005794.1, AC006070.12, AC006133.7, AC006328.1, AC006328.9, AC006335.10, AC006390.4, AC006499.9, AC007115.3, AC007322.1, AC007322.3,
AC007322.5, AC007742.3, AC007967.2, AC007967.4, AC008622.1, AC008641.1, AC008984.7, AC009161.1, LINC03052, AC009237.6, AC009477.7, AC009480.4, AC009491.1, AC009892.2, AC009947.5, AC009969.1, AC010086.5, AC010141.1, AC010141.6, AC010141.8, AC010154.2, AC010518.2, AC010518.3, AC011233.2, AC011380.1,
AC012005.2, AC012075.1, AC012363.1, AC013410.2, AC013442.1, AC015818.6, AC016734.1, AC018696.4, AC018880.1, AC018902.1, AC019185.3, AC022210.1, AC023274.4, AC023274.6, AC024082.3, AC026449.1, AC027124.2, AC027124.3, AC053503.2, AC055866.1, AC062016.3, AC063956.1, AC063956.2, AC068287.1, AC069499.1,
AC073130.2, AC073464.6, AC078974.2, AC087499.8, AC087651.1, AC090955.5, AC091069.1, AC091304.1, AC092170.1, AC092601.1, AC092628.3, AC097463.2, AC097499.2, AC098784.1, AC103563.3, AC103563.6, AC104581.1, AC105009.1, AC106901.1, AC112719.1, AC114755.2, AC126407.1, AC127391.3, AC133104.2, AC136616.3,
AC137675.1, AC138623.1, AC171558.2, ADAM20P3, AF196972.10, AF228730.5, AF238380.8, AGPAT5P1, AL031601.4, AL049872.1, AL135842.1, AL138751.1, AL158839.1, AL162426.1, AL356135.1, AL591704.7, AL645922.1, AP000244.11, AP000350.8, AP000567.27, AP000648.3, AP000705.6, AP000859.4, AP001506.1, AP001888.1,
AP006294.2, AP1B1P2, APOOP3, ARAFP1, ARAFP2, ARAFP3, ARL2BPP7, ARL2BPP8, ARL5AP1, ATP5MC1P8, ATP6V0E1P4, B3GNT2P1, BCRP9, BNIP3P31, BOD1P2, BOLA3P1, BPY2DP, BRD9P1, BRK1P2, BRWD1P1, BRWD1P2, BTBD7P2, BTG4P1, BUB1P1, C1QL1P1,
CDRT15P5, C2orf69P4, CALML5, CDY12P, CDY13P, CDY14P, CDY15P, CDY17P, CDY19P, CDY1B, CDY23P, CDY2B, CDY5P, CDY8P, CDY9P, CEND1P1, CFTRP3, CH17-132F21.4, CH17-184J24.2, CH17-184J24.3, CH17-184J24.4, CH17-184J24.5, CH17-212P11.6, CH17-212P11.8, CH17-220P3.1,
CH17-220P3.2, CH17-220P3.3, CH17-223I5.1, CH17-223I5.10, CH17-223I5.7, CH17-333M13.2, CH17-60O17.6, CHEK2P3, CHEK2P4, CLUHP2, COX6CP8, CR753845.1, CR759815.1, CR847794.1, CRIP1P1, CRYGEP, CRYGGP, CST11, CST9LP2, CSTP1, CT45A8, CT45A9, CT476828.1, CT476828.10, CT476828.11,
CT476828.12, CT476828.13, CT476828.14, CT476828.15, CT476828.16, CT476828.17, CT476828.18, CT476828.19, CT476828.2, CT476828.22, CT476828.23, CT476828.24, CT476828.25, CT476828.3, CT476828.4, CT476828.6, CT476828.7, CT476828.8, CT476828.9, CT47A1, CT47A10, CT47A2, CT47A3, CT47A4, CT47A5,
CT47A6, CT47A7, CT47A8, CT47A9, CTA-21C21.1, CTA-415G2.2, CTB-47B8.4, CTB-60E11.12, CTB-83J4.3, CTC-233O10.1, CTC-258N23.3, CTC-281M20.3, CTC-394G3.1, CTC-457E21.4, CTC-457E21.7, CTC-550B14.10, CTC-575C13.3, CTC-661I16.2, CTD-2008P7.7, CTD-2031P19.4, CTD-2054H24.1, CTD-2057D4.2, CTD-2132H18.3, CTD-2132H18.5, CTD-2151A2.2,
CTD-2151A2.3, CTD-2151L9.2, CTD-2194M22.1, CTD-2197M16.1, CTD-2267G17.2, CTD-2302A16.2, CTD-2331H12.9, CTD-2335L22.6, CTD-2356P16.6, CTD-2358C21.2, CTD-2533K21.1, CTD-2535P7.2, CTD-2537L20.1, CTD-2538G9.3, CTD-2564P9.3, CTD-2616J11.15, CTD-3073N11.7, CTD-3216D2.4, CXorf51B, CYB5AP5, CYCSP12, CYCSP22, CYCSP27, CYCSP42, CYCSP8,
CYP4A26P, CYP4F36P, DASS-397D15.4, DASS-397D15.5, DDX43P2, DEFA11P, DEFA9P, DEFB104A, DEFB104B, DEFB105A, DEFB105B, DEFB107A, DEFB107B, DEFB108A, DEFB110, DEFB112, DEFB113, DEFB114, DEFB133, DEFT1P, DKKL1P1, DNAJC19P2, DNAJC19P3, DNM1P30, DNM1P48

Transcription factor: HMX2 (H6 family homeobox 2)
